Organism: Homo sapiens
Source: Harmonizome dataset GO Molecular Function Annotations 2015
Set type: molecular function

Genes (284):
ABR, ACAP1, ACAP2, ACAP3, ADAP1, ADAP2, AGAP1, AGAP11, AGAP2, AGAP3, AGAP4, AGAP5, AGAP6, AGAP7P, AGAP9, AHSA1, AHSA2P, ALDH1A1, ALS2CL, ANKRD27, ARAP1, ARAP2, ARAP3, ARFGAP1, ARFGAP2,
ARFGAP3, ARFGEF1, ARHGAP1, ARHGAP10, ARHGAP11A, ARHGAP11B, ARHGAP12, ARHGAP15, ARHGAP17, ARHGAP18, ARHGAP19, ARHGAP20, ARHGAP21, ARHGAP22, ARHGAP23, ARHGAP24, ARHGAP25, ARHGAP26, ARHGAP27, ARHGAP29, ARHGAP30, ARHGAP31, ARHGAP32, ARHGAP33, ARHGAP35,
ARHGAP36, ARHGAP4, ARHGAP42, ARHGAP44, ARHGAP45, ARHGAP5, ARHGAP6, ARHGAP8, ARHGAP9, ARHGDIA, ARHGDIB, ARHGDIG, ARHGEF1, ARHGEF11, ARHGEF12, ARHGEF15, ARHGEF19, ARHGEF6, ARL2, ARL2BP, ARRB1, ASAP1, ASAP2, ASAP3, ATP1B1,
ATP1B2, ATP1B3, ATP5IF1, AXIN1, AXIN2, BCR, BNIP2, CDC42EP2, CDC42SE1, CHM, CHML, CHN1, CHN2, CPEB2, DAB2IP, DEPDC1, DEPDC1B, DEPDC5, DGKI, DLC1, DNAJB1, DNAJB6, DNAJC1, DNAJC10, DNAJC24,
DOCK1, DOCK4, ECT2, ELMOD1, ELMOD2, ELMOD3, ERRFI1, EVI5, EVI5L, FAM13A, FAM13B, GAPVD1, GARNL3, GDI1, GDI2, GIT1, GIT2, GMIP, GNAQ, GPS1, GPS2, GPSM1, GPSM2, GPSM3, GRPEL1,
GRPEL2, GRTP1, HACD3, HTR2B, IPO5, IPO7, IQGAP1, IQGAP2, ITGB1BP1, JUN, KRIT1, LLGL1, LOC101060321, LOC101060376, LOC102723859, LRRK2, MYBPC3, MYO9A, MYO9B, NCKAP1L, NF1, NPRL2, NPRL3, OCRL, OPHN1,
PCP2, PDE6D, PFN1, PFN2, PGAM5, PLCB1, PLEKHG6, PLN, PREX1, PREX2, RAB3A, RAB3GAP1, RAB3GAP2, RABEP1, RABEP2, RABGAP1, RABGAP1L, RACGAP1, RALBP1, RALGAPA1, RALGAPA2, RALGAPB, RALGDS, RANBP1, RANGAP1,
RAP1GAP, RAP1GAP2, RAP1GDS1, RAPGEF2, RASA1, RASA2, RASA3, RASA4, RASA4B, RASAL1, RASAL2, RASAL3, RASGRP3, RGS1, RGS10, RGS11, RGS12, RGS13, RGS14, RGS16, RGS17, RGS18, RGS19, RGS2, RGS20,
RGS21, RGS22, RGS3, RGS4, RGS5, RGS6, RGS7, RGS8, RGS9, RHOH, RIC8A, RIC8B, RIMS1, RIN1, RIN2, RIN3, RINL, RP2, RTKN, RUNDC3A, SGSM2, SGSM3, SH3BGRL3, SH3BP1, SH3BP4,
SIPA1, SIPA1L1, SIPA1L2, SIPA1L3, SLIT2, SMAP1, SMAP2, SOS1, SRGAP1, SRGAP2, SRGAP3, STARD13, STARD8, SYDE1, SYDE2, SYNGAP1, TBC1D1, TBC1D10A, TBC1D10B, TBC1D10C, TBC1D12, TBC1D13, TBC1D14, TBC1D15, TBC1D16,
TBC1D17, TBC1D19, TBC1D2, TBC1D20, TBC1D21, TBC1D22A, TBC1D22B, TBC1D24, TBC1D25, TBC1D26, TBC1D2B, TBC1D30, TBC1D3H, TBC1D4, TBC1D5, TBC1D7, TBC1D8, TBC1D8B, TBC1D9, TBC1D9B, TBCD, THY1, TIAM2, TNK2, TOR1AIP1,
TOR1AIP2, TSC1, TSC2, USP6NL, VAV3, VPS9D1, WAS, WASL, WNT11

Gene set: nucleoside-triphosphatase regulator activity
Modulates the rate of NTP hydrolysis by a NTPase. (Gene Ontology, GO_0060589)
Link: http://amigo.geneontology.org/amigo/term/GO:0060589
